# tetrahydrofolate biosynthetic process

Organism: Xenopus tropicalis
Source: Gene Ontology annotations
Aspect: biological process
Evidence codes: IBA biological aspect of ancestor; IEA electronic annotation

The chemical reactions and pathways resulting in the formation of tetrahydrofolate, 5,6,7,8-tetrahydrofolic acid, a folate derivative bearing additional hydrogens on the pterin group.

Genes annotated directly (3):
- dhfr (dihydrofolate reductase): acts upstream of or within, IEA | involved in, IBA
- LOC100486206: acts upstream of or within, IEA
- gch1 (GTP cyclohydrolase 1): acts upstream of or within, IEA

Further genes annotated to more specific terms (8):
- mthfd1 (methylenetetrahydrofolate dehydrogenase (NADP+ dependent) 1, methenyltetrahydrofolate cyclohydrolase, formyltetrahydrofolate synthetase)
- mthfd2 (methylenetetrahydrofolate dehydrogenase (NADP+ dependent) 2, methenyltetrahydrofolate cyclohydrolase)
- shmt1 (serine hydroxymethyltransferase 1 (soluble))
- shmt2 (serine hydroxymethyltransferase 2 (mitochondrial))
- mthfd1l (methylenetetrahydrofolate dehydrogenase (NADP+ dependent) 1 like)
- mthfs (5,10-methenyltetrahydrofolate synthetase (5-formyltetrahydrofolate cyclo-ligase))
- mthfd2l (methylenetetrahydrofolate dehydrogenase (NADP+ dependent) 2 like)
- mthfr (methylenetetrahydrofolate reductase (NAD(P)H))

Identifier: GO:0046654
Synonyms: tetrahydrofolate anabolism; tetrahydrofolate biosynthesis; tetrahydrofolate formation; tetrahydrofolate synthesis
Parent terms: is a folic acid-containing compound biosynthetic process; is a tetrahydrofolate metabolic process
Child terms with annotated genes: 10-formyltetrahydrofolate biosynthetic process (2); tetrahydrofolate interconversion (8)
